GO term: negative regulation of potassium ion transport
Species: Macaca mulatta
Database: Gene Ontology annotations
Description: Any process that stops, prevents, or reduces the frequency, rate or extent of the directed movement of potassium ions (K+) into, out of or within a cell, or between cells, by means of some agent such as a transporter or pore.
Identifier: GO:0043267
Synonyms: down regulation of potassium ion transport; down-regulation of potassium ion transport; downregulation of potassium ion transport; negative regulation of K+ transport; negative regulation of potassium transport
Parent terms: is a regulation of potassium ion transport; is a negative regulation of monoatomic ion transport
Regulates: negatively regulates potassium ion transport
Child terms with annotated genes: negative regulation of potassium ion transmembrane transport (6)
Aspect: biological process
Evidence codes: IEA electronic annotation

Genes annotated directly (3):
- ACTN2 (actinin alpha 2): involved in, IEA
- PTK2B (protein tyrosine kinase 2 beta): involved in, IEA
- CASQ2 (calsequestrin 2): involved in, IEA

Further genes annotated to more specific terms (6):
- KCNE3 (potassium voltage-gated channel subfamily E regulatory subunit 3)
- KCNE5 (potassium voltage-gated channel subfamily E regulatory subunit 5)
- KCNH2 (potassium voltage-gated channel subfamily H member 2)
- NEDD4 (NEDD4 E3 ubiquitin protein ligase)
- NEDD4L (NEDD4 like E3 ubiquitin protein ligase)
- WWP2 (WW domain containing E3 ubiquitin protein ligase 2)
